neuron to neuron synapse
Rattus norvegicus, Gene Ontology annotations

A synapse in which pre and post-synaptic cells are neurons.

Identifier: GO:0098984
Parent terms: is a synapse
Child terms with annotated genes: asymmetric synapse (524); symmetric synapse (9); hippocampal mossy fiber to CA3 synapse (69)
Aspect: cellular component
Further genes annotated only to more specific terms: 563
Evidence codes: IDA direct assay; IEA electronic annotation; ISO sequence orthology; NAS non-traceable author statement

Genes annotated directly (7):
- Rs1 (retinoschisin 1): located in, IEA; ISO
- Mapre3 (microtubule-associated protein, RP/EB family, member 3): located in, IDA PMID:31092585
- Nlgn1 (neuroligin 1): located in, NAS PMID:16242404
- Atp1b2 (ATPase Na+/K+ transporting subunit beta 2): located in, ISO
- Srcin1 (SRC kinase signaling inhibitor 1): located in, IDA PMID:31092585
- Src (SRC proto-oncogene, non-receptor tyrosine kinase): located in, IDA PMID:31092585
- Atp1a3 (ATPase Na+/K+ transporting subunit alpha 3): located in, ISO

Complexes and other annotated entities (2):
- NLGN1(-SSA-SSB) - NRXN1-beta(-SS4) complex: located in, NAS PMID:16242404
- NLGN1(+SSA+SSB) - NRXN1-beta(-SS4) complex: located in, NAS PMID:16242404
